# Perrault syndrome 7

Organism: Rattus norvegicus
Source: Rat Genome Database disease ontology annotations
Evidence codes: ISO sequence orthology

A Perrault syndrome that is characterized by sensorineural hearing loss and ovarian insufficiency in females and that has material basis in compound heterozygous or homozygous mutation in the DAP3 gene on chromosome 1q22.

Genes annotated directly (1):
- Dap3 (death associated protein 3): ISO from OMIM; ISO from ClinVar PMID:25741868

Identifier: DOID:0061073
Synonyms: PRLTS7
Parent terms: is a Perrault syndrome
